GO term: positive regulation of dense core granule exocytosis
Species: Homo sapiens
Database: Gene Ontology annotations
Description: Any process that activates or increases the frequency, rate or extent of dense core granule exocytosis.
Identifier: GO:1905415
Synonyms: positive regulation of dense core vesicle exocytosis; up regulation of dense core granule exocytosis; up regulation of dense core vesicle exocytosis; up-regulation of dense core granule exocytosis; up-regulation of dense core vesicle exocytosis; upregulation of dense core granule exocytosis
Parent terms: is a positive regulation of calcium ion-dependent exocytosis; is a regulation of dense core granule exocytosis
Regulates: positively regulates dense core granule exocytosis
Aspect: biological process
Evidence codes: IEA electronic annotation

Genes annotated directly (1):
- SYT4 (synaptotagmin 4): involved in, IEA
